PMC2722688-NIHMS108311-supplement-3.xls-EGFR Mutant Versus Wild type-Symbol EGFR
Homo sapiens, Enrichr library Rummagene kinases

Study: PMC2722688
Set type: gene sets mined from supplementary tables of open-access papers
Resource: https://rummagene.com/

Genes (180):
MRTFB SFRP4 PTCD3 SDF4 TNFRSF10C STK24 AUTS2 IFT140 VWA1 GGTLC2 PGRMC1 WASHC4 CTF1 LRRC47 HLA-DRB5 ZNF688 TNFRSF10B PTK7 LMF1 PPP2R2A DGCR6 CXCL5 GALNT10 HMGCL ENTPD4
AGPAT5 NFYC KAT8 MBD2 OBSCN UBN1 ADCY9 PIGQ AHDC1 PRDM4 RHOQ LDOC1 PPIE LTBP3 KCNK5 SDC1 RUSF1 SF3A3 RHCE PARK7 TDG LYRM1 FZD1 SLC29A1 SEZ6L2
RPS6KA1 HLA-DMA RPL17 KIF5B SLC52A1 HMOX2 DDX21 LEPROTL1 RERE ROGDI CHMP7 HLA-DRB3 CREBBP CAMTA1 MTPAP DCTN6 TXNRD1 ATP6V0A1 THRA GGT2P TRMT5 ASAP3 PDE4D BLVRA NSUN5
UROD GGTLC1 LGALS3BP LSM1 RAD51B WRN UPK3A THUMPD1 RNF40 HIP1 TNFRSF10D TMEM243 ID1 LDLRAP1 MEAF6 RPA2 ZEB1 GGTLC3 SLC67A1 MMP15 B4GALT7 ERI3 GGT3P IDS SIRT3
ETV5 RC3H2 MRM2 NSUN5P2 EFCAB14 CXCL6 ELN SGF29 DGCR6L UBXN8 PDK2 WLS CA10 KYNU HLA-DRB1 LRRC41 GCH1 LDAF1 WDTC1 ZBTB48 LRRC31 LTBP2 RHD APLP2 PUM3
ROR1 HLA-DRB4 DPY19L1 HOXD1 CLN8 RPLP0P6 MEMO1 NUDCD3 DDAH1 PEX10 ATP9A EFHC2 PDSS1 FOXJ1 ERLIN1 PPFIBP2 ORC2 HMOX1 IGSF3 KIAA0319L IRS2 RPL7A MPZL2 H2AZ2 AGFG1
PHLDB1 LEFTY2 HMGN2 CD74 ITGB1 FUCA1 MAP3K13 CDH1 RAB11FIP3 SLC46A1 DUSP4 MUC4 RFK HSPB1 TRAPPC3 TNFRSF10A SPATA6 GGT1 GTF2I OGDH CTNNBIP1 ANKMY2 SLC52A2 EGFR KCTD9
NUDC ZCCHC2 RPLP0 GTF2E2 TBL3
